Organism: Homo sapiens
Source: Comparative Toxicogenomics Database

Marker or mechanism genes (4):
- ALK (ALK receptor tyrosine kinase): PMID 22215853
- CCL2 (C-C motif chemokine ligand 2): PMID 32512068
- CTSB (cathepsin B): PMID 32512068
- CXCL8 (C-X-C motif chemokine ligand 8): PMID 32512068

Disease: Inflammatory Breast Neoplasms
Identifier: MESH:D058922
